GO term: negative regulation of cell cycle process
Species: Danio rerio
Database: Gene Ontology annotations
Description: Any process that decreases the rate, frequency or extent of a cellular process that is involved in the progression of biochemical and morphological phases and events that occur in a cell during successive cell replication or nuclear replication events.
Identifier: GO:0010948
Parent terms: is a regulation of cell cycle process; is a negative regulation of cell cycle
Regulates: negatively regulates cell cycle process
Child terms with annotated genes: negative regulation of cytokinesis (4); negative regulation of meiotic nuclear division (5); negative regulation of mitotic nuclear division (12); negative regulation of centrosome cycle (3); negative regulation of chromosome segregation (11); negative regulation of G0 to G1 transition (2); negative regulation of cell cycle phase transition (66)
Aspect: biological process
Evidence codes: IEA electronic annotation

Genes annotated directly (1):
- fbxo5 (F-box protein 5): involved in, IEA

Further genes annotated to more specific terms (73):
- ticrr (TopBP1-interacting, checkpoint, and replication regulator)
- atrip (ATR interacting protein)
- nbn (nibrin)
- cdkn1ba (cyclin dependent kinase inhibitor 1Ba)
- rad9a (RAD9 checkpoint clamp component A)
- zwilch (zwilch kinetochore protein)
- abraxas1 (abraxas 1, BRCA1 A complex subunit)
- waca (WW domain containing adaptor with coiled-coil a)
- ufl1 (UFM1-specific ligase 1)
- mdc1 (mediator of DNA damage checkpoint 1)
- aven (apoptosis and caspase activation inhibitor)
- gpr132a (G protein-coupled receptor 132a)
- bub1bb (BUB1 mitotic checkpoint serine/threonine kinase Bb)
- hormad1 (HORMA domain containing 1)
- bub1ba (BUB1 mitotic checkpoint serine/threonine kinase Ba)
- tp53bp1 (tumor protein p53 binding protein, 1)
- trip13 (thyroid hormone receptor interactor 13)
- cdkn2d (cyclin dependent kinase inhibitor 2D)
- mus81 (MUS81 structure-specific endonuclease subunit)
- babam1 (BRISC and BRCA1 A complex member 1)
- miip (migration and invasion inhibitory protein)
- eif2ak4 (eukaryotic translation initiation factor 2 alpha kinase 4)
- dtl (denticleless E3 ubiquitin protein ligase adapter)
- babam2 (BRISC and BRCA1 A complex member 2)
- cep63 (centrosomal protein 63)
- znf207b (zinc finger protein 207, b)
- saxo6 (stabilizer of axonemal microtubules 6)
- ttk (ttk protein kinase)
- chmp4bb (charged multivesicular body protein 4Bb)
- atr (ATR checkpoint kinase)
- kank2 (KN motif and ankyrin repeat domains 2)
- mrnip (MRN complex interacting protein)
- trpv6 (transient receptor potential cation channel, subfamily V, member 6)
- chfr (checkpoint with forkhead and ring finger domains, E3 ubiquitin protein ligase)
- znf207a (zinc finger protein 207, a)
- kntc1 (kinetochore associated 1)
- topbp1 (DNA topoisomerase II binding protein 1)
- nabp1a (nucleic acid binding protein 1a)
- rhno1 (RAD9-HUS1-RAD1 interacting nuclear orphan 1)
- tex14 (testis expressed 14, intercellular bridge forming factor)
- aurkb (aurora kinase B)
- e2f8 (E2F transcription factor 8)
- haspin (histone H3 associated protein kinase)
- cdt1 (chromatin licensing and DNA replication factor 1)
- bub1 (BUB1 mitotic checkpoint serine/threonine kinase)
- spdl1 (spindle apparatus coiled-coil protein 1)
- wee1 (WEE1 G2 checkpoint kinase)
- nabp2 (nucleic acid binding protein 2)
- chek1 (checkpoint kinase 1)
- fbxo43 (F-box protein 43)
- pdik1l (PDLIM1 interacting kinase 1 like)
- kat2b (lysine acetyltransferase 2B)
- chek2 (checkpoint kinase 2)
- timeless (timeless circadian clock)
- mre11a (MRE11 homolog A, double strand break repair nuclease)
- ccnf (cyclin F)
- usp28 (ubiquitin specific peptidase 28)
- tipin (timeless interacting protein)
- atm (ATM serine/threonine kinase)
- nme6 (NME/NM23 nucleoside diphosphate kinase 6)
- sycp1 (synaptonemal complex protein 1)
- gabrr1 (gamma-aminobutyric acid type A receptor subunit rho1)
- rad17 (RAD17 checkpoint clamp loader component)
- znf830 (zinc finger protein 830)
- dlg1b (discs large MAGUK scaffold protein 1b)
- e2f7 (E2F transcription factor 7)
- dlg1a (discs large MAGUK scaffold protein 1a)
- tp53 (tumor protein p53)
- ccnd1 (cyclin D1)
- gpr132b (G protein-coupled receptor 132b)
- myo16 (myosin XVI)
- ints3 (integrator complex subunit 3)
- rad9b (RAD9 checkpoint clamp component B)
